# PMC7614775-EMS178742-supplement-Proteomics Table 2.pdf-267-AAK1 AAK1

Organism: Homo sapiens
Source: Enrichr library Rummagene kinases
Set type: gene sets mined from supplementary tables of open-access papers
Resource: https://rummagene.com/

Genes (51):
- SDHA (succinate dehydrogenase complex flavoprotein subunit A)
- N4BP2 (NEDD4 binding protein 2)
- GTF3C3 (general transcription factor IIIC subunit 3)
- MMS22L (MMS22 like, DNA repair protein)
- NUMB (NUMB endocytic adaptor protein)
- MYCBP2 (MYC binding protein 2)
- ELP3 (elongator acetyltransferase complex subunit 3)
- CFH (complement factor H)
- TOP2B (DNA topoisomerase II beta)
- MRPS2 (mitochondrial ribosomal protein S2)
- CEP135 (centrosomal protein 135)
- MAVS (mitochondrial antiviral signaling protein)
- CBLL1 (Cbl proto-oncogene like 1)
- PYHIN1 (pyrin and HIN domain family member 1)
- ZNF609 (zinc finger protein 609)
- NAXE (NAD(P)HX epimerase)
- NCAPG2 (non-SMC condensin II complex subunit G2)
- CHD2 (chromodomain helicase DNA binding protein 2)
- INTS7 (integrator complex subunit 7)
- ECHS1 (enoyl-CoA hydratase, short chain 1)
- NLRP1 (NLR family pyrin domain containing 1)
- NUDCD3 (NudC domain containing 3)
- SDE2 (spliceosome associated SDE2)
- CEBPD (CCAAT enhancer binding protein delta)
- TYK2 (tyrosine kinase 2)
- APBA3 (amyloid beta precursor protein binding family A member 3)
- PSMA3 (proteasome 20S subunit alpha 3)
- PUS7L (pseudouridine synthase 7 like)
- TRAPPC6B (trafficking protein particle complex subunit 6B)
- NAP1L4 (nucleosome assembly protein 1 like 4)
- RELA (RELA proto-oncogene, NF-kB subunit)
- RPL8 (ribosomal protein L8)
- PRG2 (proteoglycan 2, pro eosinophil major basic protein)
- SNX27 (sorting nexin 27)
- ENO1 (enolase 1)
- ADRM1 (ADRM1 26S proteasome ubiquitin receptor)
- MNDA (myeloid cell nuclear differentiation antigen)
- FRYL (FRY like transcription coactivator)
- CBLL2 (Cbl proto-oncogene like 2)
- PAPOLG (poly(A) polymerase gamma)
- PNKP (polynucleotide kinase 3'-phosphatase)
- TPI1 (triosephosphate isomerase 1)
- NRAS (NRAS proto-oncogene, GTPase)
- NUP85 (nucleoporin 85)
- LAP3 (leucine aminopeptidase 3)
- EIF3B (eukaryotic translation initiation factor 3 subunit B)
- MAU2 (MAU2 sister chromatid cohesion factor)
- CHUK (component of inhibitor of nuclear factor kappa B kinase complex)
- CASP8 (caspase 8)
- CCT6A (chaperonin containing TCP1 subunit 6A)
- NUTF2 (nuclear transport factor 2)

Study: PMC7614775
